Organism: Homo sapiens
Source: Harmonizome dataset DisGeNET Gene-Disease Associations
Set type: disease
Association: gene-disease associations curated from genetic association studies
Measurement: genetic association by data aggregation from genome-wide association and other genetic association studies

Genes (22):
SOST, DBP, HLA-DQB2, RYR1, IL23R, MEFV, NR4A2, CYP1B1, GC, STAT3, TNF, HLA-A, FCRL3, IL1A, ADA, HLA-DRB1, JAK2, GPBAR1, NELL1, HLA-DOB, PSMB9, IL2RB

Set: Peripheral Arthritis
Link: https://www.disgenet.org/browser/0/1/0/C0238694
